# gga-miR-365-1-5p

Organism: Gallus gallus
Source: miRDB v6.0
Method: targets predicted by MirTarget, scored from 50 to 100; a score above 80 is most likely real

Predicted targets, score 80 to 90 (14):
ADPRHL2, CLCN3, CNIH3, CYYR1, EPHA10, GNB1, MID1, PIF1, PLEKHA8, PPIL2, RSPH10B, TGFBRAP1, TNFRSF19, TP53I11

Predicted targets, score 90 to 100 (1):
CIT

Transcript models since retired from RefSeq, score 80 or more (4):
- XM_004939640
- XM_015292470
- XM_004939641
- XM_004935297
